Organism: Homo sapiens
Source: miEAA, miRWalk GO mature

microRNAs (53):
hsa-miR-140-3p, hsa-miR-10a-5p, hsa-miR-760, hsa-miR-25-3p, hsa-miR-193b-3p, hsa-miR-92a-3p, hsa-miR-26b-5p, hsa-miR-30a-5p, hsa-miR-423-5p, hsa-miR-16-5p, hsa-miR-30a-3p, hsa-miR-155-5p, hsa-miR-324-5p, hsa-miR-296-3p, hsa-miR-505-5p, hsa-miR-221-3p, hsa-miR-182-5p, hsa-let-7b-5p, hsa-miR-708-5p, hsa-miR-18a-3p, hsa-miR-92a-1-5p, hsa-miR-1229-3p, hsa-miR-421, hsa-miR-183-5p, hsa-miR-505-3p,
hsa-miR-20a-5p, hsa-miR-320a-3p, hsa-miR-940, hsa-miR-1180-3p, hsa-miR-107, hsa-miR-26a-5p, hsa-miR-744-5p, hsa-miR-320b, hsa-miR-196a-5p, hsa-miR-10b-5p, hsa-miR-484, hsa-miR-935, hsa-miR-652-3p, hsa-miR-615-3p, hsa-miR-877-3p, hsa-miR-324-3p, hsa-miR-27b-3p, hsa-miR-185-5p, hsa-miR-320c, hsa-let-7c-5p, hsa-miR-3934-5p, hsa-miR-196b-5p, hsa-let-7e-5p, hsa-miR-124-3p, hsa-miR-186-5p,
hsa-miR-9-5p, hsa-miR-877-5p, hsa-miR-330-3p

microRNA set: GO0030705 cytoskeleton dependent intracellular transport
